Organism: Homo sapiens
Source: singleCellBase
Tissue: Yolk sac

Markers, PMID 32499656 (1):
GYPA

Cell type: Erythrocytes, Yolk sac
Papers: Deciphering human macrophage development at single-cell resolution
